Organism: Homo sapiens
Source: Enrichr library DepMap CRISPR GeneDependency CellLines 2023
Set type: genes whose CRISPR knockout reduces the fitness of a cancer cell line
Resource: https://depmap.org/

Genes (401):
MICOS10, CSDE1, MRPL58, SH3BP5L, LST1, KRTAP5-3, FAM177B, EIF5B, CISD3, CDCP2, IGSF23, CA5A, CS, RABIF, PIGH, DIS3L, RPL21, FAM50A, BAP1, WRN, INHBE, TCAF1, NDUFA3, OTUD4, SMG1,
HUS1, MGAT4A, POT1, TIMMDC1, RPS10, NFYA, NDUFS1, TWF1, ZNF93, SLC25A5, RMI2, RPL15, BRAP, ORC3, PEAR1, MRPL51, ATP23, PXN, VTI1B, MTX2, KIAA1143, TSPAN31, DEFB125, PC, TBC1D28,
SCGB1A1, TEN1, FOXP2, DIABLO, AMY2A, FOXK1, SPRING1, PDZK1, TMEM41B, PDCD5, CNGA3, ACVR2A, NFKBIE, MAPRE1, DNM1, BRD2, PPP3R1, MBNL1, MYZAP, KRTAP12-4, PPP3CB, PDPR, PLEKHM1, DHX29, BHLHA15,
TDG, RPL13A, NDUFB1, BRI3, KLF5, SP7, ZNF285, PIGL, LYSMD1, CAMLG, TMEM230, GGCX, C1QBP, QRSL1, RPL7L1, SAT2, PEF1, GLUL, HJV, KBTBD2, IGLON5, MRPL50, MRPS27, DUXA, CD58,
CCNYL1, C8orf33, ADSS2, FAM216A, HAPLN2, LTAP1, PGLYRP3, IREB2, NDUFA1, RPRD1B, GART, EGR2, GARIN1A, DHX30, AKR1B15, CERS5, LIPA, SRSF9, RHBDF1, SAMD4B, MTRFR, ATP5MK, DSTN, RNASE9, ASNS,
VEZF1, CTC1, TNPO1, RCC1L, C12orf75, RPL35A, PRRC2A, CTDSPL2, SMAD6, TOX4, ERAL1, NEK3, SPESP1, CIT, CCDC12, SLC7A1, ZNF793, SUMO2, FBLIM1, NAMPT, GPER1, ADAT3, RRN3, BSN, SCAND1,
CEP350, TAF13, ARHGEF38, CCNC, MBLAC1, EEF1A1, FCGR1A, NDUFA2, MLX, SIVA1, IL10RA, SPMIP10, KRT8, CLGN, WDR48, KCTD9, HIKESHI, LTB4R, ENO1, TUBE1, GABARAP, ZNF428, DDX39A, G3BP2, MALL,
SLC25A46, PTBP1, TLCD1, GAB2, TWNK, PTP4A1, FAM177A1, SLC2A1, ALX3, VCF2, LGALS9, NUP58, SLC25A38, RHOA, KRTAP10-9, TCF7L2, GSTM3, RELA, LRIG2, SANBR, KRTAP21-1, MRPL14, INS, UQCRQ, ZNF658,
RAB13, UBA5, IGLL1, SLC25A26, ST3GAL1, TRIP6, INTS4, CKS2, WDR70, UFL1, RPS2, NCDN, MRPL16, PSRC1, MIMS1, SKIC2, KCNA10, MYG1, UQCC3, FAM168A, MCCD1, LLPH, AP3M1, USP12, WDR36,
CHTF8, POLG2, HNRNPA1L2, RPL6, CXCL1, SPACDR, MYBPHL, THOC6, HCN2, ZNF225, RTN4IP1, HCFC1R1, DCPH1, GGT1, SLC7A5, ZBTB39, PFAS, CTNNB1, NXT1, BOLA3, COX6C, METTL17, STK3, LENG1, TRMT10C,
SPATA4, BAZ1B, NPSR1, PHF8, UQCRB, PHC1, GGA3, IRS2, MAP2K1, DPY30, NPEPPS, CYC1, HNF1A, SPRR1B, WAC, BRWD1, UNC50, ALG10B, SYNCRIP, SAP130, FOXO3B, AP3B1, KRTAP5-1, LCE1F, ZBED8L,
MRE11, GRSF1, MRPL47, HENMT1, RPSA, PTCD1, MDM2, LAMB4, HSF1, CRIPT, SNRPD3, LRRC73, MKI67, DTD2, NDUFA6, LCE2C, ELAVL1, PDCD6, RAB11A, ARMC10, MYO1G, ARNT, SSX3, PIGC, ZNF318,
PTMS, AMBRA1, REG1A, SLC20A1, GRK4, NFE2L3, ZCCHC13, ATP5MC2, C11orf58, NRBF2, RBIS, SLC25A19, CIMAP3, RGP1, ZNF486, LMNA, RCOR2, FBXO42, PPCS, CYB561D1, HNRNPUL2, C9orf78, KRTAP4-9, MED24, RPL36A,
STN1, SPAG5, XAGE3, ENSA, BCS1L, POM121, VPS37C, TXNDC9, RAB6A, CHCHD3, YWHAZ, SMAD4, HSPB7, RMND5A, ZNF90, RAD50, SUCLA2, RWDD2A, TWF2, ZKSCAN5, MYBL2, SCNM1, MPHOSPH9, SLC38A11, ZNF322,
FERMT3, NDUFA13, SDHAF2, DHRS13, KAT7, MRPS6, MIF4GD, GLTP, YIPF3, GCSH, AMBN, NPM1, GON4L, COIL, SMARCD1, CDK6, TMEM92, CEND1, RTN3, CHD1L, PPIH, SOWAHC, RPL23A, ZNF730, SLC3A2,
HYLS1, GJC3, TOR2A, DNAJB9, BCKDHB, TMEM201, NDUFAF7, TUBG2, EIF2AK4, RAB10, SV2A, TMX2, STXBP3, CBX1, YJEFN3, GAB4, LTB4R2, SFTPA1, POLR3G, SSBP3, ACHE, GCN1, STX4, ITGB5, CRISP1,
POLR1G

Gene list: LS411N
